Organism: Bos taurus
Source: Gene Ontology annotations
Aspect: biological process
Evidence codes: IBA biological aspect of ancestor; IEA electronic annotation; ISS sequence or structural similarity

Genes annotated directly (2):
- DHRS3 (dehydrogenase/reductase 3): involved in, IBA
- SNW1 (SNW domain containing 1): involved in, ISS; IEA

Further genes annotated to more specific terms (4):
CNOT1 KLF2 NR2C1 TRIM16

GO term: regulation of retinoic acid receptor signaling pathway
Any process that modulates the frequency, rate or extent of retinoic acid receptor signaling pathway activity.
Identifier: GO:0048385
Synonyms: regulation of RAR signaling pathway; regulation of retinoic acid receptor signalling pathway
Parent terms: is a regulation of intracellular signal transduction
Regulates: regulates retinoic acid receptor signaling pathway
Child terms with annotated genes: positive regulation of retinoic acid receptor signaling pathway (3); negative regulation of retinoic acid receptor signaling pathway (1)
